atrial fibrillation, familial, 18
Homo sapiens, GenCC gene-disease validity submissions

Identifier: MONDO:0015001

Genes (1):
- MYL4 (myosin light chain 4): strong (autosomal dominant, Labcorp Genetics (formerly Invitae)) PMID:27066836
